microRNA set: MS4A6E
Species: Homo sapiens
Database: miEAA, miRTarBase mature

microRNAs (1):
- hsa-miR-335-5p
